# embryonic/larval sensory neuron

Organism: Drosophila melanogaster
Source: FlyBase phenotype annotations (phenotypic class, or the anatomical structure affected)

Any larval neuron that is capable of some detection of stimulus that is part of sensory perception.

Genes whose perturbation gives this phenotype (3):
- Efa6 (Exchange factor for Arf 6): Efa6<12> (P-stage, somatic clone) PMID:34338441
- kat-60L1 (katanin p60-like 1): kat-60L1<F1> (P-stage, somatic clone) PMID:34338441
- stai (stathmin): stai<KO> (P-stage, somatic clone) PMID:34338441; stai<SK7> (P-stage, somatic clone) PMID:34338441

Further genes annotated to more specific terms (190):
ab, abd-A, Abl, Adf1, AGO1, Alg10, alphaTub84B, amos, AMPKalpha, aop, AP-1-2beta, AP-2alpha, AP-2mu, Appl, Arpc1, Atat, Atg5, Atg8a, atl, Atpalpha, bdwf, Bgb, Blos1, Ca-alpha1D, Ca-beta,
cac, cato, CG15515, chb, chic, Cirl, cnc, cnn, Crag, ct, Cul1, cv-c, dap, dar1, Dark, Dcr-1, dgt5, dgt6, Dhc1, Dhc64C, Dlic, Dronc, Drp1, drpr, Dscam1,
dsh, Dysb, eff, Egfr, egr, ena, esn, exd, Fmr1, fne, FoxP, fs(1)h, futsch, G9a, gammaTub23C, gcm, glo, GM130, Gr63a, Grip71, grp, heca, hh, hid, hiw,
hpo, hth, Hus1-like, Imp, insc, Iswi, Jra, Kat60, Khc, kn, L2HGDH, Lis-1, Lkb1, lola, maf-S, mav, mei-41, Mical, mir-124, mir-9a, mora, mTor, mus101, mys, N,
Nab2, Nak, nanos, Ndg, NetA, Nmnat, Nrg, nudE, numb, Nup188, Oli, Orco, p120ctn, par-1, path, Patronin, Pdha, pdm3, Piezo, Pka-C1, PlexB, pnr, pnt, Poxn, Pph13,
ppk, ppk26, Ppt1, prd1, prel, Pten, Ptp69D, Rab1, Rab10, Rab5, Rac1, raw, Ret, rictor, RluA-1, robl, robo1, robo2, Rop, Rtca, RtcB, run, S, Sar1, Sec5,
Sec6, Sec71, Sema2a, Sema2b, sens, shrb, Sin1, sli, slmb, sn, sna, Sod1, Sox14, spas, spdo, spen, spi, stan, stl, sw, Syx7, TBPH, Trim9, trn, tsr,
ttk, ttv, Ube3a, unc-104, usp, vn, Vps28, vvl, wgn, wor, wts, xit, Yif1, Yip1d1, zip

Identifier: FBbt:00058245
Synonyms: larval SN
Parent terms: is a larval neuron; is a sensory neuron
Child terms with annotated genes: larval intersegmental nerve sensory neuron (103); larval segmental nerve sensory neuron (26); photoreceptor cell of Bolwig organ (2); embryonic/larval olfactory receptor neuron (1); larval abdominal nerve sensory neuron (52); larval multidendritic neuron (161); larval mechanosensory neuron (26); larval external sense organ sensory neuron (6); embryonic/larval gustatory receptor neuron (1)
